Organism: Homo sapiens
Source: Harmonizome dataset GeneRIF Biological Term Annotations
Set type: biological term
Association: gene-biological term associations from literature-supported statements describing functions of genes
Measurement: association by literature curation

Genes (203):
ABCB1, ABCB4, ABCC1, ADARB1, AFP, AGO2, AKT1, ALOX12, AMD1, AMIGO2, APOB, APOC3, APP, ARAP3, ARID1A, ATM, ATP5ME, ATP7B, BAD, BAX, BCL2, BCL2L1, BDNF, BIRC5, BOK,
C9orf72, CASP3, CCN2, CCN5, CCND1, CD44, CD82, CD9, CDC34, CDKN1A, CDKN1B, CDKN2A, CDR1, CFLAR, CHEK1, CLU, CNGA1, COG8, COL1A1, COL3A1, COL5A1, COPG2IT1, CRP, CSF2, CTDP1,
CTNNB1, CTSD, CTTN, DCLRE1C, DDIT4, DEFB4A, DIABLO, DIO3OS, DMD, DNMT1, DNMT3A, DNMT3B, E2F4, EEF1D, EGFR, EIF5A, ELAVL1, ELF4, ELP3, ENC1, ENOX2, ERBB2, ESR1, F3, FADS1,
FAS, FBLN1, FCER1A, FGF2, FSHR, GNAS-AS1, H19, HAS2, HBA2, HBEGF, HIF1A, HOTAIR, HOXD3, HPSE, HTR2A-AS1, HUS1, IDE, IFRD1, IGF1R, IGF2-AS, IGF2R, IK, IL3, IL5, JPH3,
JUND, KCNQ1, KCNQ1OT1, KIR3DL1, KRAS, KSR1, LDLR, LOC728931, LRRTM1, LRRTM2, MALAT1, MCL1, MDK, MDM2, MEST, MESTIT1, MET, MIR155, MIR18A, MIR21, MIR221, MIR371A, MIR372, MIR373, MIR519A1,
MIR519A2, MIR519B, MIR519C, MIR671, MMP7, MMP9, MSTN, MTERF1, MTHFR, MTOR, MUCL3, NCOA1, NCOA2, NEK2, NEWENTRY, NF2, NOS3, NQO1, NTRK2, ODC1, PCBP1, PCSK9, PDF, PEG3-AS1, PHEX,
PINK1, PKM, PLAUR, PLK1, PPP3CB, PRKCB, PTEN, PTK2, RAF1, RALBP1, RASSF1, RELA, RHOC, RNASEH1, RNASEH1P1, RRM2, SLC67A1, SLC6A3, SMN2, SNCA, SNRPN, SNURF, SORL1, SP1, SPI1,
SRA1, STAT3, TARID, TBC1D25, TCF21, TERC, TERT, TGFB1, TGFBR1, TGFBR2, THBS1, TIE1, TP53, TP53INP1, TRADD, TRIM37, TRPM2, TRPV6, TYMS, UBE2B, VEGFA, VEGFC, WRAP53, WT1, WT1-AS,
XIAP, ZFAT, ZNF266

Set: antisense
